# intestinal stenosis

Organism: Mus musculus
Source: Mouse Genome Informatics, Mammalian Phenotype annotations of single-gene genotypes

abnormal narrowing or constriction of the segment of the alimentary canal extending from the pyloric sphincter of the stomach to the anus

Genes whose perturbation gives this phenotype (1):
- Chtop (chromatin target of PRMT1): Chtop<tm1a(EUCOMM)Wtsi>/Chtop<tm1a(EUCOMM)Wtsi>

Identifier: MP:0011974
Synonyms: intestine stenosis
Parent terms: is a abnormal intestine morphology
